# sdc-3 (Zinc finger protein sdc-3)

Organism: Caenorhabditis elegans
Source: TransmiR v3, ChIP-seq

Level 1: binding at a predicted promoter (28):
cel-mir-4813, cel-mir-51, cel-mir-249, cel-mir-4807, cel-mir-74, cel-mir-73, cel-mir-4923a, cel-mir-230, cel-mir-82, cel-mir-4810b, cel-mir-4923b, cel-mir-2221, cel-mir-84, cel-mir-4810a, cel-mir-4808, cel-mir-392, cel-mir-4809, cel-mir-4925, cel-mir-1018, cel-mir-4922-2, cel-mir-2212, cel-mir-4921, cel-mir-239a, cel-mir-2220, cel-mir-52,
cel-mir-1819, cel-mir-356a, cel-mir-5549

Level 2: binding at a promoter supported by high-throughput data (6):
- cel-let-7
- cel-mir-54
- cel-mir-2215
- cel-mir-800
- cel-mir-55
- cel-mir-56
